ZNF433 (zinc finger protein 433)
Homo sapiens, ChEA3 tissue library, lymphatic

Content: genes co-expressed with the factor in samples of this tissue

Co-expressed genes (300):
TMEM121B, NRBF2P5, RP11-162G10.1, AC016549.1, FBXO28, RP11-1174L13.2, SLC17A7, ALX4, RP11-820K3.4, FCF1P7, CNTN2, ZPLD1, YBX1P8, NT5DC3, RP11-17P16.2, MTND5P25, DPRXP4, RAD51AP1P1, RP11-382D8.3, RSL24D1P11, RP11-231N9.1, AP1B1P1, RP11-349G13.1, KCNJ9, RP11-568K15.2,
B3GNT4, RP11-405L18.4, RP11-55K22.2, RP11-330M2.3, RPL12P21, RP11-568G11.5, IGKV7-3, RPL7P17, AC073476.1, FMO8P, KRT8P23, RP11-113K21.1, RP11-769N21.2, RP11-269G24.7, RP11-173A6.2, RP11-365D9.1, RP4-800M22.2, RP11-611O2.2, ATP5PBP1, MTCO3P44, MARK2P9, SNRPCP4, AL590762.10, BOLA2P2, CLEC4GP1,
AC069542.1, NDUFB4P3, RP11-101B14.4, RP11-1060J15.3, RP11-317B17.4, RP3-425P12.4, RPL21P136, VN1R65P, NPM1P26, CTB-179I1.2, NT5C1B-RDH14, CTD-2501B8.1, TRAJ35, RP1-128O3.5, PLET1, CTD-2083E4.5, RP11-330L19.2, ELOVL2, TRBV7-5, DEFB132, ANKRD31, FGFBP3, RP11-101B14.1, AMD1P3, COX6CP17,
LRRC72, PKMP1, AC125238.2, MTND2P19, RP11-326A13.3, BNIP5, DCLK3, FNDC7, COX6B1P5, DIO1, RPL13P4, OR4D10, QRFP, CTD-2218G20.1, AOC2, AC008759.1, RP11-597M17.3, RPL23AP55, GOLGA2P4, PAX6, IGHV5-78, AC011933.2, POLHP1, RP11-677N16.1, SMR3B,
UBN2, OR2D3, RPL35AP23, CROCCP5, C7orf25, RP11-136I13.2, RP11-389C8.1, RPL13P6, EML5, CTD-2613O8.1, RP11-299J3.6, RPL23AP23, TRBV18, MTCO1P4, TACR1, AC007919.19, MTCO3P23, C4orf17, DDX11L8, RPS15AP16, ANGPTL7, ZNF747, RPS20P4, SLC10A2, RP11-330C7.4,
PCDHGB9P, TRAJ29, RP11-18B3.2, TUBB3P1, ZMYND19P1, IGBP1P1, NEFM, HSD3BP4, CR1L, MAP2, RPS16P5, ZNF775, RP11-541E12.1, IGHV1OR16-3, RP11-64D22.1, GDF5-AS1, RP3-366N23.4, RBAK-RBAKDN, RP11-10D7.5, MAGOH3P, DPY19L2P5, CA4, DSC1, HNRNPA1P35, PDLIM1P4,
RPS27P16, RPS3AP12, SPATA32, AC079781.7, BTBD18, RP4-744I24.4, LSMEM2, BCLAF1P1, MTND4LP7, FCF1P2, GLYATL1P2, RP11-506B6.7, RP11-662B19.1, OPN1LW, PDZD9, IL1RN, ZNF17, ZNF658, FAF2P1, AC074338.4, ZNF398, PUS10, RP11-665C16.1, TRAJ37, RP11-292B8.2,
RP11-289A15.1, C3orf62, AGO1, TRAJ46, RPL5P30, DDX59, KCNRG, TRAJ2, CDCA4P1, GAPDHP59, C22orf39, RP11-203I2.2, MTCO1P6, DYNLL1P2, REDIC1, TMEM215, SACK1F, MTND5P33, NT5CP1, RP11-288K12.1, RP11-170N16.2, GJB7, ZNF587B, RP11-797H7.1, MRPL53P1,
AL022345.7, AKAP11, RP11-177N22.2, PCDHB12, RP11-430L17.1, OR11A1, DNAJC19P5, TRAJ21, HMGB1P20, OR7A5, NKAIN2, TRAJ32, GJC1, RP11-467H10.1, ELOCP19, CEACAMP3, DRC3, SLC25A6P3, GTF2IP11, RCVRN, HUS1, ZNF649, RP11-144H23.2, PROX2, RP11-478C6.1,
PDCL3P5, RP13-15M17.1, FTLP6, ZFYVE26, TPM3P7, IGHJ3, CTD-3105H18.14, CLLU1, NUTM1, IGKV3OR2-268, COQ10BP2, VPS53, RP11-455G16.1, EIF3EP2, PRDX3P1, ANKRD30BP1, DDTP1, DDX11L5, HMGB1P44, FAM9A, IGKV3D-7, ALOX12B, YRDCP1, C16orf95, ZNF426,
RP11-307O1.1, IGLV3-16, WFIKKN2, RIMKLBP2, VN1R83P, RP11-392O18.2, CAMSAP1, RP5-966M1.7, GVQW1, RP11-587D21.1, LA16C-431H6.6, CAVIN4, ARB2BP, RP11-635N19.2, RPL35P3, FEM1C, GCFC2, TERF1, MAEL, HECW1, CTD-2206N4.4, ACTL11P, PTK6, DLX5, IPPK,
C15orf62, SOX8, ZNF507, PPP1R26P1, BANF1P1, SPATA2P1, RP11-744K17.8, AC140076.1, PAQR5, SLC36A2, ATMIN, DUXAP7, PCDHGB2, GGN, ZNF667, CH17-224D4.2, KYNU, RPL23AP30, EREG, TEX26, RIBC1, RP11-640N20.6, TXNL4B, DPYSL5, RPL7P11
